# sulfatase

Organism: Homo sapiens
Source: Harmonizome dataset GeneRIF Biological Term Annotations
Set type: biological term
Association: gene-biological term associations from literature-supported statements describing functions of genes
Measurement: association by literature curation

Genes (15):
ARSG, ARSK, CYP19A1, ESR1, FLG, GALNS, HSD17B1, HSD3B1, IDS, PDGFRA, STS, SULF1, SULF2, SULT1E1, SUMF1
